Colon cancer
Homo sapiens, Enrichr library PheWeb 2019

Set type: genes mapped to variants associated with a trait
Resource: http://pheweb.sph.umich.edu/

Genes (30):
SNTN, SLK, ATP23, ITGB5, AFMID, DEFB131A, PTPRS, FGFR2, CDH12, IL40, MED15, ARHGEF17, GALR1, TK1, SOX2, TSLIG3A, LRP1B, GSDMC, C3orf49, METTL4, MAST4, SORCS2, CCDC3, ZMYND15, TAFA1,
SLAIN2, DLC1, C11orf87, RDH8, COL17A1
